microRNA set: tRNA export from nucleus (GO:0006409)
Species: Mus musculus
Database: miEAA, GO Annotations indirect mature

microRNAs (2):
- mmu-miR-7b-5p
- mmu-miR-297a-5p
